# C7orf55

Organism: Homo sapiens
Source: Enrichr library BioPlex 2017
Set type: proteins that physically interact with the named protein or belong to its complex
Resource: http://bioplex.hms.harvard.edu/

Genes (10):
- ATPAF2 (ATP synthase mitochondrial F1 complex assembly factor 2)
- COX4I1 (cytochrome c oxidase subunit 4I1)
- DLD (dihydrolipoamide dehydrogenase)
- FECH (ferrochelatase)
- GRPEL2 (GrpE like 2, mitochondrial)
- KLHL22 (kelch like family member 22)
- LIG3 (DNA ligase 3)
- OXLD1 (oxidoreductase like domain containing 1)
- SLC1A1 (solute carrier family 1 member 1)
- SSH3 (slingshot protein phosphatase 3)
